actin filament depolymerization
Xenopus laevis, Gene Ontology annotations

Disassembly of actin filaments by the removal of actin monomers from a filament.

Identifier: GO:0030042
Synonyms: actin depolymerization
Parent terms: is a actin polymerization or depolymerization; is a protein depolymerization
Aspect: biological process
Evidence codes: IDA direct assay; IEA electronic annotation; ISS sequence or structural similarity

Genes annotated directly (6):
- dstn.S (destrin, actin depolymerizing factor S homeolog): acts upstream of or within, IEA
- cfl1.S (cofilin 1 (non-muscle) S homeolog): acts upstream of or within, IDA PMID:8603919; IEA
- dstn.L (destrin, actin depolymerizing factor L homeolog): acts upstream of or within, IEA
- cfl2.L (cofilin 2 (non-muscle) L homeolog): acts upstream of or within, IEA; ISS
- cfl2.S (cofilin 2 (non-muscle) S homeolog): acts upstream of or within, IEA
- cfl1.L (cofilin 1 (non-muscle) L homeolog): acts upstream of or within, IDA PMID:8603919; IEA
